Relations of Homo sapiens TAT in MSigDB transcription factor motif sets, through Pathway Commons

TAT has its expression controlled by HAND1; LEF1.